microRNA set: cytoplasm (GO:0005737)
Species: Mus musculus
Database: miEAA, GO Annotations mature

microRNAs (2):
mmu-miR-124-3p, mmu-miR-15b-5p
